positive regulation of response to oxidative stress
Homo sapiens, Harmonizome dataset GO Biological Process Annotations

Any process that activates or increases the frequency, rate or extent of response to oxidative stress. (Gene Ontology, GO_1902884)

Link: http://amigo.geneontology.org/amigo/term/GO:1902884
Set type: biological process
Association: gene-biological process associations from curated gene annotations
Measurement: association by literature curation

Genes (10):
FBXW7 HDAC6 MCL1 MMP3 NOX1 PARK7 PRKN SFPQ SNCA SOD1
